# Ileitis

Organism: Homo sapiens
Source: Human Phenotype Ontology gene annotations

Inflammation of the ileum.

Genes with this phenotype in their diseases (4):
- RELA (RELA proto-oncogene, NF-kB subunit): autoinflammatory disease, familial, Behcet-like-3 (OMIM:618287, 1/4)
- TRAF3 (TNF receptor associated factor 3): immunodeficiency 132B (OMIM:621096, 2/2)
- CARD8 (caspase recruitment domain family member 8): inflammatory bowel disease 30 (OMIM:619079)
- DOCK11 (dedicator of cytokinesis 11): autoinflammatory disease, multisystem, with immune dysregulation, X-linked (OMIM:301109, 1/7)

Identifier: HP:0032564
Synonyms: Inflammation of the ileum
Parent terms: is a Abnormal ileum morphology
